Organism: Mus musculus
Source: DIANA-TarBase v9

Targets supported by HITS-CLIP (32):
- Flnb (filamin, beta)
- Dennd1b (DENN domain containing 1B)
- H3c14 (H3 clustered histone 14)
- Trio (triple functional domain (PTPRF interacting))
- Mboat1 (membrane bound O-acyltransferase domain containing 1)
- Tor1aip2 (torsin A interacting protein 2)
- Ski (ski proto-oncogene)
- Osbp (oxysterol binding protein)
- Eprs1 (glutamyl-prolyl-tRNA synthetase 1)
- Baz1a (bromodomain adjacent to zinc finger domain 1A)
- Jup (junction plakoglobin)
- Slc38a10 (solute carrier family 38, member 10)
- Gltp (glycolipid transfer protein)
- Rhbdf2 (rhomboid 5 homolog 2)
- H4c4 (H4 clustered histone 4)
- Stxbp2 (syntaxin binding protein 2)
- Rpn2 (ribophorin II)
- Tnks2 (tankyrase, TRF1-interacting ankyrin-related ADP-ribose polymerase 2)
- Rac2 (Rac family small GTPase 2)
- Klf16 (Kruppel-like transcription factor 16)
- Macf1 (microtubule-actin crosslinking factor 1)
- Itgb3 (integrin beta 3)
- Tasor (transcription activation suppressor)
- Mcm3 (minichromosome maintenance complex component 3)
- Ccdc9 (coiled-coil domain containing 9)
- Arl14ep (ADP-ribosylation factor-like 14 effector protein)
- Wasl (WASP like actin nucleation promoting factor)
- Wdr77 (WD repeat domain 77)
- Zfp36l1 (zinc finger protein 36, C3H type-like 1)
- Myo10 (myosin X)
- Rreb1 (ras responsive element binding protein 1)
- Fez2 (fasciculation and elongation protein zeta 2)

microRNA: mmu-miR-483-5p
